Organism: Saccharomyces cerevisiae S288C
Source: Saccharomyces Genome Database phenotype annotations

Genes whose perturbation gives this phenotype (1):
- GAP1 (amino acid permease GAP1): unspecified, classical genetics PMID:5474888

Phenotype: small molecule transport: decreased (glycine)
Parent terms: is a small molecule transport: decreased
